MLL1/2 complex
Homo sapiens, Harmonizome dataset GO Cellular Component Annotations 2025

A protein complex that can methylate lysine-4 of histone H3, and which contains either of the protein subunits MLL1 or MLL2 in human, or equivalent in other species. (Gene Ontology, GO_0044665)

Link: http://amigo.geneontology.org/amigo/term/GO:0044665
Set type: cellular component
Association: gene-cellular component associations from curated gene annotations
Measurement: association by literature curation

Genes (32):
- ASH2L (ASH2 like, histone lysine methyltransferase complex subunit)
- BACC1 (BPTF associated chromatin complex component 1)
- CHD8 (chromodomain helicase DNA binding protein 8)
- DPY30 (dpy-30 histone methyltransferase complex regulatory subunit)
- E2F6 (E2F transcription factor 6)
- HCFC1 (host cell factor C1)
- HCFC2 (host cell factor C2)
- INO80C (INO80 complex subunit C)
- KANSL1 (KAT8 regulatory NSL complex subunit 1)
- KAT8 (lysine acetyltransferase 8)
- KMT2A (lysine methyltransferase 2A)
- KMT2B (lysine methyltransferase 2B)
- LAS1L (LAS1 like ribosome biogenesis factor)
- MAX (MYC associated transcriptional regulator X)
- MCRS1 (microspherule protein 1)
- MEN1 (menin 1)
- MGA (MAX dimerization protein MGA)
- PELP1 (proline, glutamate and leucine rich protein 1)
- PHF20 (PHD finger protein 20)
- PRPF31 (pre-mRNA processing factor 31)
- RBBP5 (RB binding protein 5, histone lysine methyltransferase complex subunit)
- RNF2 (ring finger protein 2)
- RUVBL1 (RuvB like AAA ATPase 1)
- RUVBL2 (RuvB like AAA ATPase 2)
- SENP3 (SUMO specific peptidase 3)
- TAF1 (TATA-box binding protein associated factor 1)
- TAF4 (TATA-box binding protein associated factor 4)
- TAF6 (TATA-box binding protein associated factor 6)
- TAF7 (TATA-box binding protein associated factor 7)
- TAF9 (TATA-box binding protein associated factor 9)
- TEX10 (testis expressed 10)
- WDR5 (WD repeat domain 5)
